Compound: PD134642
Species: Homo sapiens
Database: Probes & Drugs

Targets (9):
- EPHB4 (EPH receptor B4): biochemical pActivity 7.42
- AURKB (aurora kinase B): biochemical pActivity 11.0; cellular pActivity 7.3
- CYP2D6 (cytochrome P450 family 2 subfamily D member 6 (gene/pseudogene)): biochemical pActivity 4.94
- AURKA (aurora kinase A): biochemical pActivity 11.0
- LCK (LCK proto-oncogene, Src family tyrosine kinase): biochemical pActivity 7.21
- CHEK1 (checkpoint kinase 1): biochemical pActivity 8.15
- FLT3 (fms related receptor tyrosine kinase 3): biochemical pActivity 8.3
- IRAK4 (interleukin 1 receptor associated kinase 4): biochemical pActivity 6.42
- CYP2C9 (cytochrome P450 family 2 subfamily C member 9): biochemical pActivity 5.22
